Organism: Caenorhabditis elegans
Source: WormEnrichr library GO Biological Process AutoRIF
Set type: genes linked to the term through PubMed papers that mention both

Genes (30):
B0280.11 ced-10 ceh-18 daf-18 efn-2 efn-3 efn-4 F46C5.9 itr-1 mab-20 mpk-1 nmr-1 pkc-1 plx-1 plx-2 pmk-1 ptp-3 rnt-1 sax-3 sek-1 slt-1 stam-1 unc-129 unc-40 unc-43
unc-6 vab-1 vab-2 vhp-1 wrk-1

Gene set: ephrin receptor signaling pathway (GO:0048013)
